Organism: Homo sapiens
Source: miEAA, miRPathDB GO Cellular component mature

microRNAs (7):
- hsa-miR-1-3p
- hsa-miR-124-3p
- hsa-miR-152-3p
- hsa-miR-155-5p
- hsa-miR-19a-3p
- hsa-miR-451a
- hsa-miR-6822-5p

microRNA set: clathrin-coated vesicle
